# Patent ductus arteriosus after birth at term

Organism: Homo sapiens
Source: Human Phenotype Ontology gene annotations

Abnormal persistent patency of the ductus arteriosus in postnatal life when birth was at 37 completed weeks of gestation or greater.

Genes with this phenotype in their diseases (7):
- FOXP2 (forkhead box P2): 7q31 microdeletion syndrome (ORPHA:251061, occasional)
- BPTF (bromodomain PHD finger transcription factor): 17q24.2 microdeletion syndrome (ORPHA:529962, occasional)
- CCT3 (chaperonin containing TCP1 subunit 3): neurodevelopmental disorder with speech or visual impairment and brain hypomyelination (OMIM:621034, 1/1)
- ATP6V1E1 (ATPase H+ transporting V1 subunit E1): autosomal recessive cutis laxa type 2C (OMIM:617402, 1/2)
- CALM3 (calmodulin 3): long QT syndrome 16 (OMIM:618782, 1/1)
- SON (SON DNA and RNA binding protein): ZTTK syndrome (ORPHA:500150, occasional)
- PSMD12 (proteasome 26S subunit, non-ATPase 12): 17q24.2 microdeletion syndrome (ORPHA:529962, occasional)

Identifier: HP:0011648
Parent terms: is a Patent ductus arteriosus
